# Top 500 down genes for SARS-CoV-2 infection in Rhesus macaques at Group 1 dose in Bronchoalveolar Lavage at 1 DPI from GSE156701

Organism: Homo sapiens
Source: Enrichr library COVID-19 Related Gene Sets 2021
Set type: gene sets from coronavirus studies: infection signatures, host interactors and screen hits
Resource: https://maayanlab.cloud/covid19/

Genes (448):
SNRPF RGS9 FAM133B HOXB4 CETN3 PCED1B LAX1 RPL22 CD247 TROAP APBB1 SMAD9 VIPR1 DEPDC1 NTNG2 ARHGEF19 RORA AK9 PVRIG MAPK8IP2 PIWIL2 INPP4B TRAPPC6A ETS1 BIRC5
FZD8 XRCC4 CCDC149 TPRKB UPF2 NCCRP1 ABCA10 ZNF302 TBX21 UPF3A DAPK2 SOD3 PTGS1 PLEKHG4B TESC TAF1D FCAMR S100A7 MZB1 SMC2 FAM25A ZBTB4 NAA38 HTR4 SLC26A4
AMZ1 USHBP1 SCUBE3 AGAP2 LUC7L3 DDRGK1 MYL11 CD79B TNFRSF18 ANP32A GCC2 TFF1 CD40LG BFSP2 CKAP2 CHD4 CCDC34 CD96 LTA FUT1 LPIN1 FMO2 HEBP2 RNPC3 ABCA12
MYBPH TPGS1 ZNF683 LAIR2 RBM41 CD3D POLE FLT3LG BAIAP2L2 AVP CMC1 NME3 CAMK4 BLK KIF21A PGAM2 CCDC154 KIF11 MAF ESF1 CST7 C1QA TMC5 PPP1R16B CHCHD5
CD5 HMMR OLFML3 STMN1 CTSW CLEC2D HOXB6 IDNK TATDN2 CCNA2 MMP7 PHLDB3 TCF7 HEXIM1 XPA NDC80 POU2AF1 LRRC61 CD19 MRPL51 TNNT3 UQCRQ MNS1 SIRPG PLCXD2
GGCT PRDM8 MXD4 ZBTB48 PABPC1L SPRR1A ASPM RSBN1 ICAM4 CHD6 UPF3B BCL2L12 GUCY2D TMEM256 GRIP2 RWDD1 LTK CD6 PIN4 ZRANB2 CTDP1 CENPB MS4A1 FCRL5 TPRN
LAT COX6C GNB3 TMPRSS11B PIM2 MCM10 NTRK1 PIGZ PTPN22 NCAPG ABHD15 IFT74 ZBED6 UQCR10 CCBE1 SAFB CHRNE FAT2 PNN INCENP CATSPERB RAB27B DPEP3 JOSD2 ERAP2
OXT PLCXD1 SUSD3 GPR82 ANKRD35 ZNF831 CCDC122 VAMP8 ACTN3 CORO2B TCL1A ACER1 DNLZ ZNF865 TXLNB PPP1R35 ZFYVE28 AGER DNASE1L3 CENPM CHCHD1 LUC7L ENTREP1 CD8B SLC5A8
GTSE1 KLRD1 TEX9 KRT78 MYADML2 GATA2 CFDP1 CD2 NDUFB1 PROC SLC4A7 USP44 ATM CD3G MRPS21 AKAP9 GAR1 ANKRD18A TNFRSF13B TNNI2 LTBP4 USH1C SSTR2 CFAP144 CPA3
RHBDL2 FADS1 EPX MUC4 HMGB3 CCDC167 TMEM160 CD244 BEX2 TPM2 DEF6 UBASH3A FAM9C CELF3 FCRL4 SPC25 SCML4 SERPINI1 MGST2 FAM177A1 PGBD1 ARL4D WFDC3 TOP2A SREK1IP1
TNN APOLD1 SPINK7 PGM5 TK1 CCDC88B PILRB LRRIQ1 GPR18 ZWILCH RPS7 TRIM51 CBX1 GCHFR LY9 HELLS CELF6 AMER1 BIRC7 SERF2 FAM187B TRAT1 SMC4 RPL37A KRT4
CCDC39 PRSS41 CEP63 LPAR5 STAT4 MPHOSPH8 BEX1 UQCC5 CNR2 TBXA2R HMGB2 PIF1 PRSS57 BRI3BP CCDC181 PNLDC1 GCSAML CEP164 CBLN4 ALDH3B2 GAPT DUOX1 APOC2 CLSPN DNAH9
SEMA3D CTU1 TARP CD1E S100A7A FAM174B CNFN CPT1B TRAF3IP3 WFIKKN1 TP53I13 SEC62 FCRL6 CENPF LSM5 CXCR6 LSM7 PSTPIP1 TET1 MCM7 DNPH1 TSHZ2 ZNF292 EXO1 HCST
REEP1 ACIN1 PTPN7 ST8SIA1 METTL13 SCGB1D4 YY1 GRAP THRB CTNNAL1 IL12RB1 ANKRD26 SCGB2A1 SFTPC RNF113A RPL39L LTB IL33R SPATC1L ID3 BAD NDUFA6 HPGDS GTF2H5 MEGF6
TESPA1 TNFRSF25 CXCR3 CRCT1 NBEAL2 CD79A IFT54 ITPKB FABP4 MPV17L2 NAA16 CHRNA10 F2R MORC4 EFCC1 RGS13 BCL11B PPAN ABCD2 ARID4A REV1 PAXBP1 MTG2 COX7A1 ARL6IP4
OR2A5 DNASE1L2 PON1 PAX5 VPREB3 MOK RSF1 PIK3C2B SREK1 HINT2 TMEM82 FAM171B DDX11 TOMM20L PTTG1 CCR6 ZAP70 DPM3 CFAP210 ACSM5 ZC3H8 GFI1 KIF21B NKAP MRPL33
TRHDE SIT1 TBC1D10C CR2 PLCG1 TAF4 PAGR1 DDX55 CCDC136 SDHAF1 MMP9 FCRL2 TPX2 PGP FBXO32 FKBP14 MYBL2 ITM2C LCK MAL TMIGD2 CA6 AKNAD1 GRIP1 ULBP1
CDCA7L SNX20 CAPN12 MRPL1 NT5C FCRL1 SAT2 BICD1 PRSS21 TMPRSS11A BMX DTX1 SSNA1 CHD3 TOX2 HOXB7 MORN3 ANK1 SPINK8 SPIB TCEAL2 FOXM1 MAGIX

Study: GSE156701
